midbrain hindbrain boundary neural plate
Danio rerio, FishEnrichr library Anatomy GeneRIF

Set type: genes linked to the term through PubMed papers that mention both

Genes (12):
ebf2, fzd7b, gbx1, gli1, gsk3ba, her11, her5, irx7, lgr4, lgr6, neurog1, wnt8a
